Organism: Homo sapiens
Source: ChEA3 tissue library, adipose
Content: genes co-expressed with the factor in samples of this tissue

Co-expressed genes (300):
ZNF770, ELMOD2, FPGT, TRMT1L, LRRC40, ZBTB33, ZNF181, TRIM23, NUP54, CMTR2, TFAM, ZNF879, ZNF501, ZNF613, ZNF230, COIL, THAP1, ZCCHC10, SNRNP48, PGBD1, PCGF6, OTUD6B, ZNF420, FBXO28, TTC33,
RANBP6, RLIG1, BMI1, ACTR6, ZBTB1, ZBTB6, FASTKD3, TRMT11, MYNN, KIAA1586, ETAA1, SCFD1, CGGBP1, ZMYM1, ATG4C, TMX3, BIRC2, CUL2, ZNF354C, ZNF180, DCAF17, WDR5B, ABCA11P, RPE, C10orf88,
EXOC5, NUDT12, BTBD1, BET1, TWF1, CUL5, RNF170, RBM45, SNX14, AP1AR, ZNF491, FAM114A2, EEF1AKMT2, BIVM, ZNF12, TBK1, ZNF146, ARL5A, ABRAXAS2, RBAK, NAA30, MIS12, ZBED8, PPP4R2, HSF2,
ASB7, KRR1, ARL6, ZNF582, TMA16, PSMC6, ARB2A, TSNAX, VEZT, RECQL, HCFC2, DESI2, MAP3K7, C2orf69, SLC35B3, SMARCAD1, ZBED8L, PDIK1L, MTREX, PMS1, FASTKD2, DCPH1, NCBP2, SLC25A46, UFM1,
TSN, ZNF597, KBTBD3, COMMD8, VCPKMT, JRKL, GSKIP, ABCD3, URI1, EIF2S1, CPNE3, LAMTOR3, ZNF112, CASD1, SIKE1, DNAJB14, XRCC4, DCUN1D4, METTL14, CCDC43, ATAD1, SAXO6, SRP9, ZNF607, RAB33B,
NBN, METTL18, TRMT13, ARMCX5, G2E3, MSANTD4, AZI2, LIG4, DCLRE1A, TBC1D23, BBS10, ZNF627, DHX29, METTL4, SASS6, HSDL1, USP1, E2F6, AASDHPPT, MAGOHB, ABHD13, AK6, OXR1, CBX3, FYTTD1,
ASF1A, NUDT21, ZUP1, POLR3F, ARMC1, ALG6, RP11-686D22.7, RPRD1A, CHMP2B, ZNF540, CCDC126, SOCS4, MZT1, ZNF502, SPAG16, ANKRD13C, RAD17, ZNF449, EDEM3, LZIC, DNAJC25-GNG10, ZNF155, BRCC3, C11orf58, PLRG1,
LMBRD2, CGRRF1, SEPSECS, SREK1IP1, MTFR1, KLHL20, BORA, UBA5, MED7, TADA1, CEP120, AGPS, SLC30A1, RBM18, ZBTB11, POLR2M, RAD21, ZNF615, THUMPD2, CHIC1, LBR, TUBE1, TDP2, SMAD5, FANCL,
HAUS6, ZSCAN9, ZNF271P, MIER3, EXOSC9, APPBP2, RWDD4, CDC27, ZNF572, PPP2R3C, MBLAC2, IER3IP1, CCDC77, ODR4, TIPRL, SLC35A5, AASDH, ZNF418, ZNF17, OCIAD1, COMMD10, SPAST, UTP23, ZFAND1, CBR4,
DDX20, SFR1, JKAMP, GRSF1, RSL24D1, SHLD2, TAF7, C18orf54, ZNF227, DSCC1, SOCS6, PNRC2, ZNF235, TOMM20, PRPF40A, C1D, FAM8A1, AP5M1, ERGIC2, ZFP1, MICU2, CAAP1, RYK, SDAD1P1, TMED10,
GTF2E1, ZNF45, ARHGAP12, ABCB10, TOMM70, VPS37A, TMEM167A, TMEM168, GNPAT, MFSD8, BNIP3P17, KATNBL1, ZKSCAN8P1, ZNF260, ATP6V1C1, EFCAB7, ENOPH1, GORAB, FAM20B, ATE1, YES1, UBA3, MTERF3, CHMP5, RP11-686D22.3,
CDC40, ARL1, NAT1, NOC3L, SLC30A9, OSGEPL1, TRAPPC13, FKTN, ANKRA2, DNAJC28, PI4K2B, FASTKD1, CEP20, ZNF197, ZSCAN16, ITCH, KLHL9, USO1, ORMDL1, CNOT7, KCTD9, SKIC3, ZNF24, SACM1L, ZBTB41

Transcription factor: ZNF443 (zinc finger protein 443)
